# oocyte localization involved in germarium-derived egg chamber formation

Organism: Drosophila melanogaster
Source: Gene Ontology annotations
Aspect: biological process
Evidence codes: IGI genetic interaction; IMP mutant phenotype; TAS traceable author statement

Directed movement of the oocyte, following its specification, from its original central position in the cyst to a posterior position relative to the nurse cells of the egg chamber, and its maintenance in this posterior location. This is the first sign of anterior-posterior asymmetry in the developing egg chamber.

Genes annotated directly (14):
- Delta (delta): involved in, IMP PMID:14536057
- egh (egghead): involved in, IMP PMID:9533964
- N (Notch): involved in, IMP PMID:14536057
- slmb (supernumerary limbs): involved in, IMP PMID:15857915
- jvl (javelin-like): involved in, IMP PMID:21989913
- sqd (squid): involved in, IMP PMID:16291786
- spn-E (spindle E): involved in, IMP PMID:9362456
- del (deadlock): involved in, IMP PMID:16616913
- Apc (APC-like): involved in, IGI with Apc2 PMID:11862214
- Stat92E (Signal-transducer and activator of transcription protein at 92E): involved in, IMP PMID:14536057
- shg (shotgun): involved in, TAS PMID:11253649; TAS PMID:12956974
- spn-D (spindle D): involved in, IMP PMID:9362456
- Apc2 (Adenomatous polyposis coli 2): involved in, IGI with Apc PMID:11862214; IMP PMID:11862214
- Hus1-like (Hus1-like): involved in, IMP PMID:19501158

Identifier: GO:0030720
Synonyms: establishment and maintenance of oocyte localization in egg chamber; establishment and maintenance of oocyte position during oogenesis; oocyte localisation involved in germarium-derived egg chamber formation; oogenesis, establishment and maintenance of oocyte localization; oogenesis, oocyte localization
Parent terms: is a localization of cell; part of germarium-derived egg chamber formation
